Compound: 4-methoxy-N-(1,3-thiazol-2-yl)benzamide
Species: Homo sapiens
Database: DSigDB
Evidence: PubChem bioassay activity

Targets (6):
- SENP6 (SUMO specific peptidase 6)
- NPC1 (NPC intracellular cholesterol transporter 1): Potency 2.2387 uM
- NR0B1 (nuclear receptor subfamily 0 group B member 1)
- CASP3 (caspase 3)
- RAB9A (RAB9A, member RAS oncogene family): Potency 3.1623 uM
- SENP7 (SUMO specific peptidase 7)
